Fused Tarsal Bones MP:0008919
Mus musculus, Enrichr library MGI Mammalian Phenotype Level 4 2024

Set type: genes associated with a phenotype
Resource: http://www.informatics.jax.org/

Genes (9):
- Ccn3 (cellular communication network factor 3)
- Fign (fidgetin)
- Fmn1 (formin 1)
- Foxc1 (forkhead box C1)
- Gdf6 (growth differentiation factor 6)
- Gli3 (GLI-Kruppel family member GLI3)
- Jag2 (jagged 2)
- Tbx4 (T-box 4)
- Zic2 (zinc finger protein of the cerebellum 2)
